Charcot-Marie-Tooth disease type 4G
Rattus norvegicus, Alliance of Genome Resources disease annotations

A Charcot-Marie-Tooth disease type 4 that has material basis in homozygous mutation in the HK1 gene on chromosome 10q22.

Identifier: DOID:0110196
Synonyms: Charcot-Marie-Tooth disease, autosomal recessive, type 4G; Charcot-Marie-Tooth disease, demyelinating, type 4G; Charcot-Marie-Tooth neuropathy type 4G; CMT4G; hereditary motor and sensory neuropathy Russe type; HMSNR
Parent terms: is a Charcot-Marie-Tooth disease type 4; is a autosomal recessive disease
Evidence codes: IEA electronic annotation

Associated genes (1):
- Hk1 (hexokinase 1): implicated via orthology, IEA based on HK1 (Hsa)
